Organism: Homo sapiens
Source: ChEA3 tissue library, liver
Content: genes co-expressed with the factor in samples of this tissue

Co-expressed genes (300):
ZNF264, TAF1, RBM12B, BIRC6, INO80D, VPS13B, ZNF776, ATAD2B, ZNF808, GIGYF2, MED13L, LRIG2, WDFY3, ASXL2, BLTP1, BDP1, ZNF780B, ZNF587B, ZNF445, NFAT5, UBN2, USP34, AGO2, EPB41L4A, ZNF736,
ZNF460, RGPD8, BRAF, TTC21B, ZNF418, CREB1, PLEKHM3, ZNF605, ZNF154, KMT2C, ANKRD17, RIC1, USP49, TTBK2, ZNF805, BRWD1, CH17-64J14.4, ZNF708, PDPR, PIKFYVE, ZNF586, ZNF772, ZNF197, ZNF543, ZNF891,
ZNF845, ZNF549, ZNF507, ZNF621, VPS13A, ZNF254, RP11-1023L17.1, TET3, PUS7L, REV3L, ARK2N, CHD9, DMXL1, SFT2D2, ZNF813, RICTOR, ANKRD18CP, LINC01347, ZNF137P, MKRN5P, ZNF548, LRBA, ZNF91, ZNF141, PCF11,
KRT18P31, ALMS1, ZNF551, CLASP2, MFAP3, MAGI3, KRIT1, RBM15, DDX6, ZNF17, RP11-252A24.2, ARID2, GTF2I, WRN, HECTD4, ASH1L, ZMYM4, BAZ2B, ZKSCAN2, KANSL1, PRR14L, CDC42EP3P1, PHC3, MED13, PTAR1,
DYRK1A, FSIP2, AFF1, RANBP2, FNIP1, ZNF519, LCOR, KIF27, LRCH3, ZNF765, SCAF8, ATM, NSD3, EDRF1, ZNF525, RC3H1, ZNF329, GPATCH2L, STRN, NIPBL, SPECC1L, EP300, ZNF608, LNPEP, DDX50P1,
PEAK1, ZNF550, TRIM33, ZNF587, SETD2, ZNF674, SPEN, ANKRD36, SHPRH, NSD1, UTRN, PGM5P2, EFCAB3, RIF1, ZNF623, TAOK1, RP11-47I22.4, FRYL, POLR1HASP, AFG2A, ASTN2, FBXW8, CCDC144BP, SMG1P6, ZBTB37,
UBR5, TASOR2, HSPD1P11, ZNF43, GUSBP1, RPS6KB1, ARFGEF1, ZKSCAN8, UHRF2P1, MAP3K1, MCPH1, CNOT1, VPS13D, TNKS, SMG1P4, CEP192, ZNF785, ZNF470, CEP350, MDN1, CCDC200, PUM2, BMS1P1, MCM9, NEDD4,
ZNF493, HIPK1, NCBP3, KMT2A, SKINT1L, SON, ANKRD20A11P, ERCC6L2, SMG1P2, ZNF594, LRRC37A15P, TAS2R13, GJA1P1, TULP4, RP11-188C12.2, ZNF8, PDPK1, CERS6, PDPK2P, TAB3, SPG11, PPIP5K2, MIPOL1, CASP8AP2, ZNF518A,
PDP2, PIK3C3, RNF169, STXBP5, ZNF84, VPS13C, SMG1, MTMR3, LATS1, MDM2, LRP2BP, ZNF841, EIF2AK3, MKLN1, FER, ZNF562, ATXN1, KANSL1L, TRIP12, LRRC37A17P, RPAP2, KNOP1P2, CDKL5, USP37, ZSCAN30,
FRK, ZNF573, ZZZ3, HNRNPA1P68, CCDC88A, PRP4K, KPNA5, HYCC2, TAS2R43, YLPM1, TBCK, NOPCHAP1, GTF2IP12, CROCCP3, RP1-283E3.4, PANK3, HAPSTR1, DNAJB14, BCLAF3, DDHD1, SPDYE15, MTR, PCM1, INTU, GCC2,
KDM3B, SLC12A6, ZNF19, HMBOX1, UBR1, RP11-153M7.3, MDM4, TPM3P9, RP11-144C15.1, ZNF678, POMK, RBM33, ZNF529, PAXBP1, MRTFB, NF1, WTIP, GS1-124K5.2, TMF1, EEF2K, NR2C2, POU2F1, GAB1, ZNF431, RBM5,
MORC3, CTD-2245F17.3, EPG5, ZNF512, GAN, MED28, ZNF814, WDR7, RP11-170L3.4, RAPGEF6, ZNF611, ZNF260, SMC5, ZNF322, SRGAP3, ZNF304, ZNF766, EP400, MTX3, PARGP1, RP11-33B1.1, DHX57, NUTM2D, ANKRD18A, ZNF234

Transcription factor: ZNF417 (zinc finger protein 417)
